Compound: GW581744X
Species: Homo sapiens
Database: Probes & Drugs

Targets (16):
- MAPK11 (mitogen-activated protein kinase 11): inhibitor; biochemical pActivity 6.31
- MAPK10 (mitogen-activated protein kinase 10): inhibitor; biochemical pActivity 7.42
- GAK (cyclin G associated kinase): inhibitor; biochemical pActivity 6.31
- CSNK1D (casein kinase 1 delta): inhibitor; biochemical pActivity 7.15
- MAPK8 (mitogen-activated protein kinase 8): inhibitor; biochemical pActivity 6.19
- CSNK1A1 (casein kinase 1 alpha 1): inhibitor; biochemical pActivity 5.92
- CSNK1E (casein kinase 1 epsilon): inhibitor; biochemical pActivity 6.69
- NLK (nemo like kinase): inhibitor; biochemical pActivity 6.17
- DDR2 (discoidin domain receptor tyrosine kinase 2): inhibitor; biochemical pActivity 5.76
- RIPK3 (receptor interacting serine/threonine kinase 3): inhibitor; biochemical pActivity 5.71
- MAPKAPK2 (MAPK activated protein kinase 2): inhibitor; biochemical pActivity 7.32
- DDR1 (discoidin domain receptor tyrosine kinase 1): inhibitor; biochemical pActivity 5.96
- MAPK9 (mitogen-activated protein kinase 9): inhibitor; biochemical pActivity 7.06
- MAPK14 (mitogen-activated protein kinase 14): inhibitor; biochemical pActivity 7.6
- ACVR1B (activin A receptor type 1B): inhibitor; biochemical pActivity 6.17
- SIK3 (SIK family kinase 3): inhibitor; biochemical pActivity 5.81
